Organism: Homo sapiens
Source: RegNetwork

Targets (256):
DMKN, MIR4697, RIC8B, ZC3H11D, LINC03103, PPP1R1A, MIR4530, MST1L, RPS26, SLC35D2, GZMA, LONRF1, LINC00460, FST, LHX9, NXPH2, MRPL44, MIR10A, MIR769, VAV3, MIR4503, SEMA3C, UST-AS1, FHL2, IL25,
BMPR2, KCNIP4, RAPGEF4, PLXNA2, PKD2L2, PCDH11X, MIR4444-1, PLD5, BMP4, MIR2113, TNFSF15, LINC01281, NEDD4, TSPAN8, STX19, OR13H1, RXRG, PRICKLE3, CREBRF, TAF4B, SBF2, CBX6, SLC10A7, KCNA3, RASGRP1,
KLHL38, NTN1, KRT39, WIPI2, DLGAP1-AS3, ATP2B1-AS1, FN1, NDUFB11, RP1, KRTAP13-4, C12orf57, KRTAP4-6, KCNS2, ITPKB, FAP, BCL6, ZFYVE1, PTGIS, HOXB9, PCDHA6, TRIM66, PCDH9-AS2, COL2A1, MAML3, KPRP,
FUT1, GCG, SNORD91B, STRIT1, ZFHX3, CYTIP, MIR4291, TMEM207, IKZF2, SUPT4H1, SP9, JAZF1-AS1, PPP4R3C, LOC100652999, NKX2-5, USP9X, RTL9, ZNF133, LINC00534, KCND2, HOXB4, MGC2889, BFSP2, PAX7, ADGRB3,
ARMC3, LINC01235, OR4C46, RTN4IP1, CYCSP52, ITGB1BP2, PCDH11Y, AHDC1, MIR9-2HG, PGM5-AS1, SKIDA1, FOXN3-AS1, SLITRK2, GC, LINC00861, MIRLET7A2, CELF2, NEBL-AS1, DNAJA1P5, DCLRE1B, MYT1L, COBL, RBM18, MIR320C1, LEF1-AS1,
ZFHX4-AS1, GMFG, PCDHB17P, ZBTB48, NCOA2, CNNM4, NRAP, MIR4647, ARID1B, PCDHA2, CIRBP-AS1, COL13A1, CADM1, SEMA4B, DHRS11, PTBP2, RHOBTB1, HOXD8, USP27X, FYB2, ING4, COXFA4L2, SLC4A2, MIR4262, GNAL,
HOXC4, ZMAT4, ARID5B, LINC02239, CTNNB1, RPL7, SYT6, VAPB, ADGRL3, ADAMTS3, VWA8-AS1, NCKAP5, PUSL1, IKZF3, KRTAP12-4, ZNHIT1, ANXA1, ARRDC2, PRPF18, ATXN3, PMCH, MIR636, TCHH, WRAP73, ARHGAP24,
RRP36, CRIM1, PRR34-AS1, WWTR1-AS1, MKKS, LINC00924, ELMO1, FGF1, TNRC6B, OR5T2, MIR548I4, AGER, SLC35B2, LOC550113, SLC35G6, TMEM242, PSTPIP2, CSRNP3, SLC25A26, BHLHE40, TMX4, RAD51AP1, LINC01102, RGS6, RMND5B,
ATF7, MIR30A, SLF2, MIRLET7BHG, IFIT3, SNORD71, GATA3-AS1, ORC6, POU5F1P3, PCDHB6, ALOXE3, QSER1, RPSAP52, NLN, FOXI1, ZNF438, LRIG3, SNORD91A, IGSF9B, KLHL20, PALMD, SERTAD4, OR4C13, CLPX, LSM6,
WNT2B, SRSF2, TOB1-AS1, CCDC28A-AS1, FTCDNL1, CCDC86, CCNA2, VPS4A, MIR548AD, CMTM5, HOXA11, ERRFI1, WBP11P1, FAM120AOS, GNAT3, TCF4, MIR187, SPA17, CD109, MEIS1, PTPN6, TSHB, NAB1, NEFM, EHF,
MIR548G, SERTAD4-AS1, RUNX2, AHCYL2, LINC00908, MGLL

Regulator: FOXL1 (forkhead box L1)
